# ODC1

Organism: Homo sapiens
Source: Harmonizome dataset Pathway Commons Protein-Protein Interactions
Set type: interacting protein
Association: protein-protein associations from low-throughput or high-throughput protein-protein interaction data
Measurement: association by data aggregation

ornithine decarboxylase 1. This gene encodes the rate-limiting enzyme of the polyamine biosynthesis pathway which catalyzes ornithine to putrescine. The activity level for the enzyme varies in response to growth-promoting stimuli and exhibits a high turnover rate in comparison to other mammalian proteins. Originally localized to both chromosomes 2 and 7, the gene encoding this enzyme has been determined to be located on 2p25, with a pseudogene located on 7q31-qter. Multiple alternatively spliced transcript variants encoding distinct isoforms have been identified. [provided by RefSeq, Dec 2013] (NCBI Entrez Gene Database, 4953)

Genes (9):
OAZ2 OAZ3 SSR1 AZI2 TK1 CSNK2B UBC OAZ1 NRF1

Link: http://www.ncbi.nlm.nih.gov/gene/4953
